# KLF4 (KLF transcription factor 4) (part 1 of 5)

Organism: Homo sapiens
Source: TFLink, small- and large-scale evidence

Targets (15346):
ARB2A, SLC35G2, ABCF2, ZNF284, CDHR4, NFIL3, UBE2B, RPL31, USP28, ZNRF1, THEM5, CLRN1, USPL1, DUSP3, LSR, LIPT1, ZCCHC18, PLEKHG2, OAZ2, TMEM170A, NOL9, PSMD9, MYBL1, ABRAXAS2, SH3RF1,
MBNL3, MANEAL, ARID3B, EDNRA, EXOSC1, EPHB6, PLXNA3, ILKAP, EXOSC7, ZNF274, ZNFX1, MRPL12, ADAD2, STMP1, SEMA6A, FBLN5, FXN, TRMT44, ECI1, SPRR4, ZDHHC12, SLC25A23, RAD51D, CASP4, PNPLA4,
ALOXE3, USP49, KIAA0319, LGI4, TPX2, KLF6, CYTH4, MAPRE2, TTC33, YY1AP1, ACSBG2, IL1A, MOV10, TPRN, LOXL1, THAP5, AP1S3, ERVMER34-1, DNAI4, AFG1L, TSPAN12, C2orf92, DOK7, SLC26A11, FAM86B2,
MARCHF7, UBALD2, PYROXD2, PHAX, TRAJ41, IRGC, ING2, FGD1, SMG9, UIMC1, ST6GALNAC2, CTXN2, NCAM2, IDH1, FUT1, CHMP1A, ABHD4, FGF13, SBDS, KCNH1, CDH5, RDH12, RMC1, ABCA2, KRT3,
ADCY3, PARM1, FGF19, SNX22, ASPHD1, C20orf141, CCR8, GLO1, ZNF354C, MOGAT3, NRIP3, SP7, COA6, DMC1, ALOX15, CYP26B1, TIAL1, UTP23, TRAPPC6A, C4orf51, COL23A1, CHD8, KLHL5, SEC16B, COMMD9,
SSR1, AP1M2, RAN, TMEM240, PAFAH2, TMEM147, TMTC4, DNAJB5, C1QTNF3-AMACR, SCGB2A1, SMYD5, NPEPL1, ZFP91, HMGA1, POU2AF3, RPL7A, CCL16, TMEM255B, SLC9A1, CACNG4, SPC24, COBL, MTHFR, ELMOD3, AQP6,
ATG9A, MOB4, AGTR1, PTGER3, ZNF416, CFAP45, CCNF, GXYLT2, AP4S1, TSPAN5, PPP1R12A, C6orf89, GDF15, ZCRB1, IFT22, DGKA, CACNA1A, LHX1, VPS4A, KLLN, ZNF521, RPS27A, GPR37, SPAG7, IRAK2,
PSORS1C2, KIAA1958, MCOLN2, SATB1, EFCAB14, CHST10, CERK, CWC22, KLF13, GLS, ACTR3, ABCB11, RBM26, NUP50, GTF3C1, GSDMB, ATL1, TCEAL9, NIPSNAP3A, EPHB3, CLEC3B, RASIP1, MRPS31, PTCD2, FOXC2,
MICAL3, XRCC2, PKD1L2, CD44, TRAPPC11, LYPLA1, THTPA, SLCO5A1, TCTN3, FOSL2, ADD3, RBM12B, GPR161, BNIP3L, ITCH, FGFR1OP2, RAI2, WSCD1, STK39, BCL2L15, ST6GAL2, SCN9A, LTO1, DPM2, CNIH1,
POP7, ATOH1, LMBRD1, AGPAT1, SEMA3A, ETNK2, PTH, CUL5, ZC2HC1C, ZCCHC9, DLX4, CD46, UTP3, GSTM3, SEPTIN10, BCL6B, SAMD5, CARD19, RGS7BP, SPRY1, TPRKB, ASH1L, R3HCC1L, WDR82, TEX29,
UTP4, MCF2, KIAA1217, RNF8, PIGV, DCAF16, ISOC2, ANXA10, CFAP95, PIAS2, RAMAC, WDR25, CTTNBP2NL, ALDH1L2, UBE4A, LDB1, MLX, CKLF, PTPRR, SHISAL1, ACADM, CNTFR, ARHGAP10, HSPA12B, ZNF511,
PPP2R5E, EEF2KMT, YY2, LRFN3, NGF, CRTC2, AMIGO3, PTGDS, TMEM263, MTFR1, RNF26, RGS11, INPP4B, RPL13A, SNRPG, BLTP3B, CXCR6, CYTH1, EEF1E1, DQX1, PHC3, RPRM, OCC1, HSD11B1, BTF3L4,
RAD52, ZFYVE27, UQCC5, FBRS, TTF2, TPMT, DUSP5, PPP1R8, POC1A, KY, ATP5MF-PTCD1, HHIPL1, NXF1, ZNF197, VPS33B, CSGALNACT2, MBIP, DCTN1, DGKQ, PTBP1, KIF14, OSTM1, VXN, APLNR, TNFRSF14,
NRXN1, AJM1, COA1, ATP5F1E, DKK1, IL12RB2, PINX1, ST3GAL6, SSTR1, TAB1, DNAAF8, EXOC2, DCHS1, NKX6-3, RPL23A, LUC7L3, DOCK10, HACD4, ANG, CSGALNACT1, SUMO1, STXBP6, TMEM167B, PCNX2, TUBB1,
HSD17B6, COX6C, OASL, RNF126, ECM2, RUNDC3A, ERG28, SMPD3, PLXDC1, TFF2, USP6NL, GARIN2, RAB35, GUSB, INSL4, ONECUT1, MESP1, KNL1, PTRH2, GABARAPL1, H2AC12, TIGD7, MYCT1, TTC17, COL16A1,
RINT1, TMEM91, ZNHIT2, ZNF165, LSM14B, SEC63, SLC35D4, MOB3B, CWC25, C18orf21, CEP290, GZMM, ADAR, ID3, VAMP5, AP2B1, FEM1B, VTI1A, IVNS1ABP, POC1B, PITPNC1, CISD1, PRPF38B, GEMIN2, RAPH1,
NXT1, H2AX, RALGAPA1, STARD5, VPS13A, HOXC10, SGMS1, ARF6, RND1, SEMA6D, DDX24, RAP1B, RBBP9, CDCA8, EIF4E, TIMM29, TMEM217, DNAJB4, CACHD1, MUC5B, NEDD8-MDP1, CYB5A, MYO18B, MILR1, SAXO2,
CAVIN3, AMPH, PTPN13, CATSPERZ, ITGBL1, ST8SIA6, KRTCAP3, EXTL1, DTL, TNFSF12, MMS19, THAP8, ITIH1, RPL10L, FAM110C, XKRX, ZNF621, CARF, RPL35A, MAN1C1, PFDN2, TRAV41, CXCL6, TAGLN, RND3,
CD19, SLC16A13, TMED1, ACOT13, TIFA, APLP2, PDCL3, REX1BD, CHCHD5, SLC2A4RG, GOLGA6L2, IP6K2, SLC35F3, ITPRIPL2, SORBS2, MRPL21, MRPL28, CLCN3, NUP210, KCND3, PEX3, ETNK1, AXIN2, COQ3, MFSD8,
HIVEP2, KIF18A, SLFN5, ARMC5, SUPT6H, AZIN1, PTGS2, NQO1, ZNF556, THSD1, TYMP, PIMREG, ACVRL1, RFK, PIGT, MOAP1, CD276, MGST3, WNK1, ARPP21, TMEM106C, JDP2, MEIS2, FAM182B, RB1,
CYRIB, C19orf12, STXBP2, IARS2, RCHY1, SAMD4A, MYO7A, SLC46A2, C10orf53, ATP6V0D1, MEGF8, SMG7, MYRIP, MPPE1, TMEM140, EHBP1L1, SLC3A1, TGM5, ZNF253, IMP4, FCHO2, GPR63, HAPLN2, PUS1, ACTR10,
MVK, C1orf216, EPS8L3, FOXL2, ANGEL1, RPAP1, ERCC5, DLEU7, ELL3, SEC23A, ZNF32, TRNP1, SLC25A10, CSNK1G1, PBX1, FBXO9, ACOX3, DTX4, SH3BGRL3, PLEKHA7, POLR2M, SMTNL2, ARG2, RCE1, GTF2E1,
TTLL11, PIP5K1C, ZNF419, PTPN11, MICAL2, C2orf81, TFRC, AIDA, ZMYND15, GALNT7, AMIGO1, ULK2, KLF7, PBX2, PLA2G2E, MDS2, NKAP, HP, RAB37, HDAC3, RCC1, SLC37A3, RRP36, SEC61B, EMC1,
COL6A5, ARSA, RTCA, FN3KRP, SOX2, TTC39B, ACAT2, BRCC3, ZNF74, SPOUT1, OPCML, OR2AG1, RRM2, TMX3, KPNA4, TBX15, CLU, COPS9, UBAP1, CDH3, LYPLA2, SCN1B, SUN1, DEFB124, CANX,
SLC25A20, HOXC4, NCF2, PHF13, SCX, CD40, POLR2F, OSCP1, IL11RA, TMC7, UBALD1, TASP1, UNCX, MTFR2, PTPRO, ABHD16A, EGR3, CDH15, FERRY3, CPNE2, EFCAB10, ROBO3, UBR4, YTHDF1, DIO2,
BHLHE40, CASTOR1, SVEP1, CEP78, SPOCK1, PLGRKT, AOX1, ARHGDIA, ODAD2, DERPC, CEP95, NDUFS1, BPNT2, MTMR7, MYO15B, CBR3, EGFR, NUDCD1, TANC1, TBC1D22B, PSMC4, ZDHHC17, QPCTL, ERCC6L2, AP2M1,
SLCO6A1, DMAC2L, PACRG, ERAP2, POLDIP3, DOC2A, HIKESHI, DBF4B, GTPBP6, HMSD, SLC10A1, MRPS17, KCNH4, CENPK, CCL2, MFRP, FAM149A, TIMELESS, MXRA7, ARL2, RIMS2, HIPK1, DNAAF19, IL13RA2, PHLDA2,
SHLD3, CNTD1, TLE4, FAM167B, ID4, CDC42EP1, DUSP2, ARNT, TFEB, DPY19L4, LRRFIP2, APRT, CORO7-PAM16, USP15, MLLT3, EGFL8, CARINH, ZNF888, FMNL2, IGHMBP2, ELOB, PPP1R27, SART3, NT5C3A, GRK1,
GFUS, TLCD4, KLF8, PLAG1, SRSF4, ELOVL4, FMO1, KBTBD4, SPART, KAT6B, JADE1, NDUFAF5, PLXNA2, SELENON, RIDA, APOC4, PPP1R13L, MRPS14, FRYL, PTGR1, CUL2, PML, MEIKIN, NMNAT3, ZNF710,
KLHL21, PPP1R12B, KGD4, RAB43, PPP4R3A, TUB, LTV1, MTCP1, GPS1, MRPS5, TRMT11, HOXB9, CPLX3, FKBP2, GLYATL2, NIPSNAP1, SMC2, SPMIP5, CHRNB4, WNT7B, RTP1, FKBP10, NAA10, NXPH4, ZNF571,
ZNF260, PTGDR, REXO5, CNGB1, E2F8, EMILIN1, OR10S1, SLC7A6OS, RPRML, CCNDBP1, ZBTB7B, PRR25, HOXA10, ERMAP, CDAN1, NHERF2, MISP, TMEM88, KDM4E, COX8A, CARMIL1, CD99, COX7B, ALDH6A1, YARS1,
PGRMC2, UBR7, PAH, CHMP4B, PLCB4, AMZ1, SERPINA3, CD1D, RNGTT, OBSL1, VDR, FAM174B, TMEM164, SERINC4, BICC1, ARHGAP45, SIRAL2, TOMM40L, TRAJ57, ZIC4, ANKFN1, SLC38A6, BBS4, THADA, RSRC1,
CERS1, GPC4, DNTTIP2, PBLD, CTSD, SCNN1G, FCRLB, KMT2A, ZNF747, R3HDM1, NRBP1, S100A1, INTS7, ZNF76, LSM7, CNNM3, SRF, SNX30, KRT6B, NKX2-6, ELAVL3, ZNF415, OLFML3, KLHDC3, GAPDHS,
IL36R, RAB2B, CCDC82, ARRDC1, QRICH1, COPZ2, SLN, GAS6, ARIH1, STYXL1, DOHH, TMPO, TWIST1, PSME1, MYCBP2, FOXI1, SOCS3, UBE2E2, ARHGEF7, AP3M1, DRAM1, SMIM14, MRPL10, GALNT1, KLC2,
PRDX4, MICALL1, S1PR1, ACAD11, HEY2, MAN2B2, ETV3, UNC93B1, FNDC5, TOB2, CARM1, MISO1, DDX52, BATF2, PPFIA2, FTCD, WASHC5, MSI1, H2AC21, SV2C, ANXA11, LRPAP1, HDAC1, ZNF100, MCAM,
ZNF527, BDKRB1, IGFBP4, SIX1, AP4M1, KLK6, ARL11, PLP1, DNASE1, TMEM129, ENPP3, MLNR, NCAPG, DENND6B, CNOT10, PLEKHH3, PPP2R2D, GALM, SIPA1L1, ZNF566, CTNNB1, INMT-MINDY4, ZFYVE16, NCLN, DTNB,
GNAI1, KLRD1, MCTP2, SLC26A5, RAET1E, TCEA2, CEP128, TNFRSF11B, DCDC2, DNAJC13, PPWD1, PLCD3, ERVW-1, EYA1, NOTUM, ZNF627, FAM120B, TMEM273, TAF5, RET, CEBPZ, FGGY, ZNF700, PERM1, TNFRSF11A,
SLK, GNB1, CAPS, CFAP92, CIB1, RRAS, SNX19, GADL1, TSC22D1, LIMS1, CIMIP5, EFHB, CTDNEP1, DBNDD1, SNX31, SP8, GTF2F2, CS, TAOK1, ZFAT, ADAM15, CENPC, GTF3C4, ICAM1, MON1A,
GCGR, HHIP, DPY30, HOXB2, TRAPPC6B, TUBB8, TAF12, TTLL1, PALS1, ARHGEF17, PLD2, FAM13C, HTR1B, CEP43, THOC6, DRC8, GAL3ST3, INPP5E, SHC4, MOXD1, LRRC38, HDAC8, PPARG, APLF, VPS72,
HUS1, KIF7, GRAMD1A, CCDC14, OTUB1, UXS1, RANBP9, LYRM9, MIER2, SLC6A3, ROR2, AMDHD2, SFXN2, LNX2, TRIOBP, KMT2B, VSIG2, POM121C, KDSR, YTHDC2, NIM1K, FAM219A, DCLRE1C, BEAN1, PEX13,
CHRD, TP53, FAM199X, UACA, MAST3, WDR73, TCF3, DBX2, FAM20B, DPPA4, HROB, AQP3, C19orf48P, C1QTNF2, ZFTA, NDUFAF6, TBC1D14, SLC71A2, VOPP1, PLEKHA1, IFI27L1, MRPL19, AP2S1, PAPOLG, PDPK1,
MIA2, ZNF226, RASGEF1C, SYNM, CFAP91, CCDC71L, HUWE1, NONO, MLIP, KCTD5, HPS1, HSPA4L, TTC5, CHKB-CPT1B, ZNF816, IFNAR2, RPS18, ADAMTS4, FAM237B, GFPT2, ABCC3, PLA2R1, STRA6, CLN6, TSC2,
DDIT4L, CLEC2A, SHB, BTN3A3, NRM, MRPL50, PRDM2, TUBA1B, SPTLC1, ACTR3C, GPRASP3, PIN4, PDZK1, RTN4IP1, ADGRE2, MRM1, KCNJ5-AS1, GPR19, EIF2B2, TM4SF18, ANKRD40CL, HBEGF, EPOR, CTSC, ALOX12,
EIF3I, FSCN2, PTTG1IP, OXA1L, MBTD1, TNS3, BBS2, DNAJC5B, SYTL3, MATCAP1, HHAT, B3GNT4, H2AZ2, MMRN2, SLIRP, MEGF10, STARD9, SOX21, ZNF578, TCTN1, TRPC1, MIS18BP1, ABI1, RRAD, FGF2,
GCC1, BTBD9, SPINDOC, MSN, ITPKC, CLEC2L, ZBTB24, GLIPR1L2, THAP6, IFIT5, SREK1, KLF3, EGLN2, CHAMP1, KRTAP4-5, ABI2, GCDH, SMAD2, RAP1GDS1, LYPD3, TSEN54, ADGRA3, GDI1, MIF, NR5A2,
RAB22A, BACH1, GABRA4, BAMBI, ZNF682, TG, PTPN23, MRPS23, NUP205, ZNF646, C11orf71, ATP6V1A, GREP1, ITGB3BP, PCSK2, ZCCHC3, AHNAK, ERCC2, BAALC, SCPEP1, SPEF1, PPP1R1A, ZNF823, MSL2, ATP1B1,
NIBAN1, EMC8, CLBA1, TMEM120B, RGMA, SINHCAF, ANKRD65, LIG3, SLC25A22, UXT, TSHR, COL9A3, TSHZ1, ZFYVE9, CDIN1, EMC2, RAB7B, WDR11, NRCAM, ASB3, CENPF, CIAO2A, GPX6, PEDS1-UBE2V1, ADGRF1,
WDR91, NEUROD1, ZFP36L1, CCDC121, TMEM267, LRRC58, RBBP8, KLHL24, UFM1, LRRC59, DPPA2, ARID5B, PRDM8, FUT2, ESYT2, C17orf100, DUOX1, PALM, DGKG, POU6F2, FAM131C, CCDC33, TEX53, MORN5, LRCH1,
CRB2, PIGF, ADAMTS1, PSMB10, GJB3, SDF2L1, GATA1, ATG2B, TRIM25, ATP6V0E1, MRPS2, NUP62CL, CLSPN, FCGRT, FASTKD1, CFAP263, TSNAX-DISC1, ENDOU, CALD1, BAIAP3, CCDC9, RDH10, JMJD1C, CCDC171, OSR2,
SLCO4C1, MT4, MID1, ENO4, OSGIN2, ESRP1, STAG2, FERMT1, PFKFB4, TSPAN18, RNMT, SERPINH1, INMT, NHLRC3, DOCK7, AP3B1, TPH2, SLC6A20, SSPOP, PCGF5, EMP1, TMEM17, MXD3, DLGAP5, TRPV2,
H2BC12, RPRD2, PPP2CA, SALL2, PRR16, RAB5B, C3orf52, ELAC2, DCAF7, ANKRD30BL, L3MBTL1, NXT2, ACAP1, DRC5, UST, POLR2G, HGS, MFSD6, TGIF2, TSGA10, TIGD6, MAN2B1, ANAPC11, MRPL27, HAPLN3,
PPP1R12C, STPG1, PIKFYVE, BCL2L12, RPH3AL, TAF10, VWA5B2, CDC6, SYVN1, H2BC18, ATP6V1E2, POFUT2, CLDN6, ESPNL, VWA1, RNF139, CD226, SLFN11, RAP1GAP2, SIL1, ARHGAP19, GET3, SLC67A2, NR2C1, YEATS2,
ZNF397, RHOBTB2, DYRK1A, ZNF467, ZNF384, RPL36AL, ACY3, SAP30, UBE2Q1, MECOM, KRCC1, ABCA3, LSM8, CGAS, LYSMD3, ZNF862, DES, CFTR, KRTDAP, ASRGL1, CNMD, KANSL2, CTSL, LARS2, SGO1,
OSCAR, ASL, OPTC, TAP2, KDM5B, TRIM67, EIF1AX, BICRA, ADCY4, PPAT, SEC24C, RNF11, ANKRD6, C3orf18, DHX9, FRMD4A, PTPRG, LMX1A, SFT2D2, PDE6B, FCHSD2, ARMCX5, GNAT1, SORD, SAMD13,
SLC5A7, EHD3, TRBV6-5, GNMT, LRRC26, SPG21, FBXL13, PSMB9, CXorf58, RIF1, LETM2, ADAT2, UBE2C, NEUROG1, ARRDC2, HS1BP3, LYL1, SLC35G1, DNM3, LRCH4, HAUS2, H2BC15, DNAJC28, MTCL3, KMT2C,
ATOSA, IGF2BP3, ZNF787, INO80E, CARD16, SPPL2B, RASAL1, CSF2RB, BTN2A2, MR1, CDHR2, AKR1C4, TOGARAM1, OSMR, RPL9, CGNL1, HSPB6, RBM3, EPB41L1, TMEM65, DNAJB6, OR9A4, ZNF350, WBP1, DUSP19,
VAC14, WDR41, C2CD4D, ZNF43, TSPYL4, CLSTN1, MSANTD3, TPM2, CKB, MXRA8, SMIM10, SPINK2, UPK1A, DERL2, AZI2, H4C7, TSHZ3, FBXW9, ANO9, MCMBP, BICDL1, HYAL1, PDXK, KCTD20, TRPC4,
UNC119B, SERBP1, NOP14, HAVCR1, RPS15A, RXFP1, ADAMTSL2, HTR5A, SLC47A1, TSLP, GCNT4, ATG2A, MAT1A, IFIT2, STK17A, RBM34, ADSS1, COLGALT1, UTP25, NPAS3, CCSER2, CDK16, RIN1, RTL5, DYNLT2B,
RALYL, GUF1, RWDD3, MTRES1, LAPTM4A, THEM6, ITGA9, ATPSCKMT, RUNX2, DGAT1, SLC29A4, MARCHF2, UQCRH, ZNF789, H2AC11, LYPLAL1, CNST, SAMD12, ERBB2, ARL5C, CD80, STK38L, RPAP2, HSH2D, PTPRF,
LRP1, EFHC1, HDX, EMID1, TCTN2, ASMTL, ERBB3, CHURC1, CLUL1, TRBV7-3, BNC2, TRIM52, SH3BGRL, SFTPC, KDM5D, MTRF1L, DDHD1, JCAD, COG8, PSMG4, POLR1G, PTER, KCTD8, CREB1, SRSF3,
C1S, GOLPH3, LRFN2, NR2F2, PDCD7, CUL9, SDHB, PIGQ, FRMD6, TMEM117, TSTD2, SNIP1, MYADM, ZNF331, DNAH1, MAP2K2, HBP1, GSTM4, SH3RF3, GOLT1B, NOXA1, PARVG, PRPF40B, GBE1, EMSY,
GNAT2, ATP7A, ANAPC10, NR2C2, ZFPM1, ZFAND3, MAP3K9, DEPTOR, HSD17B4, MRPS18C, METTL1, NICN1, RNASEK-C17orf49, PDZRN4, NMRK2, MORF4L1, TMEM125, ITM2A, GIPR, MCAT, ZNF546, GGPS1, PGK1, SEMA4C, SLC45A4,
CDC123, PRIM2, HAND2, NEBL, ISM2, TMCC3, CTDP1, C3orf62, KCNAB2, ACP6, NCOA1, PGAM5, COMMD10, KHDRBS1, ATP6V0A1, HSPE1-MOB4, CLEC2B, MUC22, RFX7, ZNF678, EMP2, ZDHHC18, RMI1, ITFG2, TRAPPC4,
CCNE1, POLR1D, FYN, MUC5AC, CCDC194, SOWAHB, AP3B2, ZNF485, GRAP2, GABARAP, ZNF212, OSER1, FUCA1, PTGR3, CHP2, DAPK3, S100B, ADGRG1, NEK2, LBX2, FAM240C, SUSD5, IST1, ANKS1A, TMEM42,
MICU1, RBCK1, POLB, FIG4, CLXN, CEL, RBM18, DDX5, TMSB4X, ZNF675, MEX3B, ACSM1, ANKRD37, FZD1, SAMD9, ZNF91, WNT5B, C1R, SCN4B, CDC20B, ZFP82, RD3, CALCOCO1, BARHL1, CHPT1,
CAPN5, ZNF518A, TAX1BP3, PTN, ARSJ, PRPF40A, C11orf86, STYX, RANBP17, TFDP2, TRIL, CCPG1, GTF2A1, RAB24, DLX2, KLHL26, PLCB2, HOXA7, PMP22, TXNDC9, MPDZ, HDAC11, CCNG1, ANKRD18A, RPS6KA1,
EVI2A, RAD21, NELFE, BRMS1L, CCT2, LMNA, RASSF8, RHCG, CFAP74, TMCO5A, SHC3, TMEM67, PDLIM7, TMEM187, VPS45, ABCD1, TRPC6, PREPL, ABRAXAS1, TIAM2, BTAF1, CRYAB, CCDC88A, NUP35, ARPC1B,
UBE2D2, EVC2, ZNF582, XPC, SKIC8, FGF12, ETS2, PEX7, MS4A14, MSANTD1, PPM1E, TSPAN31, STK24, ARMCX3, LIN28B, LCE1C, CABLES1, LRIG2, SESN2, EXOC5, GNA15, APOL1, CSDE1, SLC9A4, REXO4,
PRKCZ, MAP4K3, SPMIP6, TACR1, TESK2, ARL14, TNRC18, HOXC11, AAAS, ZDHHC5, BBX, SLC2A6, RTN1, SPACA7, MPHOSPH6, SMPD4, RDH13, HSPA13, ABLIM1, ADAP1, ZSWIM4, ST6GAL1, MFSD2A, ZSCAN18, SLC27A6,
PREX2, OMA1, ZBTB4, UMAD1, GJC2, ARHGEF18, SLC25A40, TMEM41A, MTERF2, CCNH, CHORDC1, SPRR1B, SH3RF2, PRR12, CLTC, SPCS1, TMEM132B, TMED7, ZNF613, ARMCX2, RP1L1, RBM22, SOX10, ADO, SKA3,
SDHAF3, DGLUCY, GREB1L, CCDC80, IL11, RNF125, RPS26, OGFRL1, TMEM106B, AGR3, DHX35, RNFT2, NDUFA12, TRIM68, PIP5KL1, SLC9A2, NUP188, CXCL2, XKR4, BORCS6, ANKRD60, EARS2, DNMT3L, DIAPH1, GPR107,
ATG16L1, ZNF407, LBHD2, AADAT, PFKL, ASXL3, HERC1, IWS1, ASB16, TMEM144, ANKRD36C, ESPN, EPHA2, PRDM5, MEGF9, RCOR3, CXCL12, LGALS3BP, AGR2, RIN2, FNDC9, EPB41L5, ITGAM, NPLOC4, LUZP2,
GATA4, SCGB3A1, RER1, SLC12A9, PLPPR2, PIK3AP1, LMCD1, STX5, TMEM64, ADPRHL1, ZNF704, SPEF2, CFD, ALKAL1, KLK1, DIRAS2, H1-1, SUGT1, STAM, USP25, RFC4, ENPP5, CTNND1, B3GALT6, CELF1,
ARHGAP33, ALDH18A1, ING4, ZNF451, MFSD6L, PNRC1, TAPBP, USP16, CREB5, ACAT1, SIGLECL1, COPS7A, ANAPC7, TMEM52, SIAH1, PIP4K2A, ATG3, CLDN12, BCAS2, EAPP, AQP11, ICAM4, SH3BP5L, GPR157, TNFRSF1B,
SHISA5, KIF16B, CLUH, CYP27A1, GNPDA1, VWA3A, NLRX1, SSBP4, LY6G5C, SLC30A3, S100A14, RBM43, CADPS, GPR155, BRINP2, PCDHB6, CCDC157, INSM1, HOMEZ, PHRF1, IRF1, DOCK4, PA2G4, WDR62, URM1,
NFKBIE, H4C1, GPAT3, PHOSPHO2, XPR1, SYT7, PSMD5, POLR2A, KLHL4, ORMDL2, TIMM50, SERAC1, PNKD, TYW1, IL1RAP, CHRNA3, PSMB3, MCU, ASCC1, MRPL20, TTC6, BRME1, RP9, NKX3-1, TBL2,
NEURL4, ZYG11A, LDHB, DLG5, RMDN1, METAP1, ZNF530, FZD10, BIN1, LUZP1, BAIAP2L2, LBR, ERP27, FKBP14, APEH, CEP192, SKP2, CXXC1, NETO1, MYO5B, FZD2, STK25, HLA-DRB1, C1orf94, TCF12,
CARD14, USP36, INPPL1, E2F4, UBQLN1, MBD5, KCTD21, SRSF2, HIGD2A, GAB2, SLC19A1, TUBA8, FMO4, CIMAP1B, UBA2, CDC42EP4, MORN1, KCNA4, RFX8, LOC730098, TMEM223, LCN6, TMEM242, RNF7, HYAL3,
CCDC122, GLUD2, UGCG, TRMT2B, BNIP2, LEF1, BUD31, STAC2, H2BC14, PLD4, EPRS1, SKIDA1, TGFBI, B4GALT6, PITHD1, SNED1, MAMLD1, PPP3CC, DNAJC27, COQ6, ROR1, KRT78, RPS6KB1, SERF2, FKBP9,
TMEM79, TRAPPC13, CCDC183, ANKRD20A8P, WWP2, WIPI2, WSB2, RSBN1, UBTD1, CTSB, CDON, TPCN2, B3GALNT2, SIRT6, EBF4, PDZK1IP1, ARHGEF6, LPP, SLC7A10, SPAG1, CUTC, LHFPL6, SFR1, TRAV22, OPHN1,
ZNF594, ZDHHC6, LRIG3, HIC1, ACTN1, PIP5K1B, RABGAP1, PHLDB1, CRIP3, LSM1, GJB2, TUFM, STAC, RCOR1, ZNF473, TCEA1, TFAM, ZNRD2, USP6, IL4I1, TK2, UBTD2, PRELID1, TAF11, THAP12,
DDIT4, SLC26A10P, KCNQ2, PLEKHA2, SLFN13, UPK2, KRI1, HJV, NR1D2, CRYM, CNGA1, INSR, RARA, WNT16, PTGIR, SEC14L4, RNASEK, TEX264, PAM, MYDGF, NUDT1, PTGES2, DFFA, AREL1, WNT2,
ARHGEF1, RREB1, CELF2, THAP11, TRAPPC1, SF3B5, YWHAZ, PSMB2, PHTF2, KAT7, FASN, MAPKAPK3, ENOX1, FFAR1, MIMS2, NAP1L4, ZNF148, PTPRZ1, AMACR, PDHA1, RTL8A, GNAQ, AHSA2P, TTLL6, CEP19,
NOSIP, KPNA1, SAMD14, RUSF1, RBBP4, POFUT3, OTUD4, SSX2IP, DLGAP4, YY1, TMEM191B, PFKFB2, PET117, LMNB1, SSTR3, FGFBP2, ITPR3, N4BP2, RAC3, COL12A1, SYCP2L, ZFP36L2, SMPDL3B, TERB1, PCDH7,
TMEM43, BRD7, JAK3, VSIG10, KLF10, CIB3, CLASP1, FOXO3, HEXA, LMAN1L, DUS3L, PNPLA7, KIFC3, PTAR1, ANKRD63, PC, TLR10, CHML, PBK, NANOS1, PMVK, ZNF180, ACE, NIPAL2, SSNA1,
ZNF304, LOC101059915, IQCN, KPNA5, RPUSD4, TMOD3, HEATR1, EEF1A1, RITA1, GRB10, PHB2, ELP1, SNX21, KIF20A, ACER2, SLC25A24, LHFPL7, TNFRSF25, LTK, BRI3BP, PAFAH1B1, SLBP, C2orf76, DNAJB1, ORC1,
MSH3, ANKRD50, SPATS2, DRC1, CAPN12, CDK1, SPINK5, INHBA, BFAR, NEK9, LAPTM5, XYLT2, IFT81, XPO4, VPS16, CCT8, NR1H3, HECW2, VSIG8, CTCF, ASNS, FAM32A, TLL2, PHF11, PERP,
DTNA, PEX39, WDR27, PRRG1, RNPEPL1, TAT, MRE11, FOXP1, BRINP1, SPAG5, FOXD3, SCMH1, NCKIPSD, TTC29, MRAS, PYGB, CRPPA, TMEM33, SCN5A, UGGT2, OLA1, KIF1A, ERF, NOTCH2NLA, TNFRSF10C,
PANX2, IGSF9, CATSPERG, ZNF580, KRT75, CRTAC1, CUL4A, ARPC4-TTLL3, FILIP1L, CCDC93, WASF3, PNKP, DIPK2A, CYP4F11, CHD2, OSBPL5, TMEM266, IRAK4, TBC1D31, UBE2H, ZNF665, GSDMA, NAA35, CDH11, COMMD5,
ZMYM6, AASS, PCDH10, NT5M, VNN2, IGKV2D-40, CTU1, HFE, SRPX2, YPEL3, GPT2, NEU2, RGMB, ZNF425, IL17RC, NBPF11, ZBTB42, MED10, MED9, MYOM1, TEX30, CDK9, RECQL, PPP1R9B, MED23,
ADAMTS3, ZC3H12A, PCYT1A, IRAK3, MED31, DOLPP1, C5AR1, G0S2, SEC11C, C5orf47, MTSS2, ENO2, NUP214, RPS10, UBE2S, AK3, PSMB6, DHX58, THAP1, RUMY2, SH2D7, PCYT1B, MRPS12, OFD1, CDH24,
SNCB, SMARCAD1, TXLNA, PABPC1L, INTS6L, GSX2, LIMD2, LEPR, SYNGR1, ENDOD1, TMEM163, PSMD2, ICA1, CXCR2, TSPAN2, BLVRB, FBXL16, DNAJC4, IP6K1, RSF1, F3, ATF3, RTL6, TBC1D7, SLC41A2,
TMEM230, UROC1, HS3ST3A1, TUFT1, NPHP3, FOXF1, BBLN, STBD1, L2HGDH, ZFHX4, ZAR1, ARMH3, EI24, CYS1, VPS37A, WDR44, ELOC, SELENBP1, FUT6, RAB11A, DDI2, PLEKHB2, MACROD2, NCS1, DLAT,
RARB, RCC1L, ZBTB9, ADGRD1, NTAQ1, CMYA5, CDK5RAP3, ALPL, GLYCTK, NRP1, NUDCD3, ULK4, FARP1, SS18L2, RPL22, ADGRL1, CDHR1, DNAL1, C6orf118, TSPAN16, DAPL1, TULP2, ENTPD4, FMO5, VBP1,
CASTOR3P, ACAD8, GPANK1, ALG8, CCNJ, SNX33, RABIF, DENND4C, SYT8, VNN3P, SAXO4, ERAP1, NDUFS2, ZFTRAF1, C17orf67, PISD, IQCC, ARHGAP35, KIF22, MEOX2, RBMX, POU6F1, TMEM198, PTX3, ORMDL1,
METTL25, LIAT1, MAP4K1, DCPS, CEP89, VWCE, ZNF721, LRP6, ZBTB32, HIPK2, DDX47, SUCO, RTBDN, ARV1, NT5C2, CMPK1, SLIT2, ZBTB44, RAPGEF3, ZNF800, ZG16B, PTPRN, USP30, TMPPE, MTARC1,
PLEKHD1, AK9, GCHFR, SLC2A11, FCGR2A, RPL32, ADGRG6, DMTN, BUD23, MED8, SFSWAP, KRT4, SFXN5, PDE9A, DCT, CEBPG, ATL3, RNF31, FAAP24, MYADML2, OAS1, GPR158, LPAR3, ARMH1, CSTA,
OXNAD1, SLC1A7, ACLY, BCAR1, FEM1A, MYC, PHF21A, NMB, DSC1, SLC35F6, EPB41L4A, NELFB, NOL4L, SORCS2, CBLC, CCDC42, CNGA4, NEDD8, RPS23, ALKBH7, CREBZF, NDC1, TMEM150C, RHOV, TBC1D19,
PGRMC1, ADHFE1, DPF3, VEGFA, SYNPO, MPC2, L3MBTL3, ACOT11, ATXN7, MDGA1, ZNF654, DNM1, ACMSD, PDE1B, POMC, IL36G, FITM2, ANKRD2, NCK2, PRPSAP2, PSTK, SMARCB1, KYAT1, APOBEC3D, GRM3,
BCAT2, TNIP1, POLR2J3, ZNG1B, ZNF555, RICTOR, NEMP1, DHRS9, TPD52L1, HPS4, PLEKHG3, TRUB2, SWSAP1, PIK3R4, RGS20, INTS11, FOXO4, LGALS8, BRCA2, GRXCR2, NCOA4, SEC14L5, NIP7, MOV10L1, SALL1,
NCOA3, PTCH2, FBXL9P, FBXW8, KCNMB4, KRIT1, CLN8, MRPL47, LRRN2, PNO1, PRXL2A, CDC45, FGF11, BEST2, CBLN3, PROCR, ARHGEF28, RSPH3, TNFRSF13C, HSD17B10, IGSF10, SYDE2, ZNF746, EPO, EIF4G3,
TACO1, BRF1, TFAP4, PLK1, MITD1, SYT9, EXOC3, SLC7A6, FLRT2, ZNF19, HRK, CHD3, GPR35, RHBDD2, EFNB1, ANKLE1, POC5, C6orf47, ELOF1, RPL27A, BEND6, DNAL4, SEPSECS, RGL2, RPS5,
NAA15, ZKSCAN7, USO1, B3GNT7, BOLA2, CHRM2, FURIN, TRIP4, ZNF132, ANP32A, ZNF346, MIS12, TSKU, MRS2, MAP3K7, CENPA, COX20, LGALS2, BZW1, EFEMP2, PITX2, RECQL4, MLLT1, VAV3, MARK2,
FBXL20, CENPM, TRIM47, ADM2, PHF6, MMP15, KCTD7, ROMO1, C20orf173, MAP3K7CL, POF1B, S100A4, PYCR1, CCDC3, CERCAM, UQCC4, WAPL, ECHDC3, JOSD2, MIMS1, FOXP4, SPDL1, ZNF839, CMBL, APEX2,
DCLK3, MARCHF6, ABCG8, MAGT1, N4BP1, GALNT9, SIX4, NAALAD2, UBE2W, TIA1, PRKG2, HACD2, ANKRD54, B3GALT4, LINC02693, ITGA2B, KCNT1, SLC4A1, ZNF318, RASGRP3, HABP4, GPER1, DRG2, ABCC4, TRAJ7,
LAMA3, CYSTM1, NAT9, ZNF281, CETN3, EMB, ZRSR2, MAP1S, PSMC3, GAK, MPP1, TATDN1, CD300E, RUFY4, ZNF844, DCTN5, ZCCHC24, CD52, PPFIA1, GPX7, IFNGR1, SRC, ZNF215, ABCA4, SP5,
CACNB1, C8orf33, CAPZA2, SLC45A3, COMP, ODAD1, ZMAT2, PLCXD1, GDPGP1, ZNF239, TROAP, AP3S1, NKX2-8, FHIT, HPS6, RRBP1, ETV5, ETV1, COXFA4L2, FAM222B, PIP4P2, RBM42, HSF2BP, HEY1, HELZ,
TYRO3, GASK1A, SCOC, RPP14, PROM1, MRPL2, ELOVL2, TMCC1, RFXAP, GOT1, SIKE1, PLPP5, MRPL55, IL6ST, PAPSS1, WNT3, LDLR, FAAP20, UBFD1, SLC9A6, SLC35B4, TIGD1, LMX1B, RTL8C, MBLAC1,
RHBDF2, CSK, PROX1, TLNRD1, PCBD1, ETFB, TAAR6, RNLS, WDR37, STK40, PHF19, CDHR5, TRAF2, MPZL3, IRF2BP2, ZNF436, LRP10, ZNF792, ACSL6, TBX3, CA9, ZXDB, LTA4H, CEP63, ZNF511-PRAP1,
CRK, B3GLCT, DSC2, COL19A1, ZC3HAV1, FERMT2, PADI4, MGST2, PPP1R3G, VAMP4, MIOX, UNC5B, TPP2, COQ5, C20orf203, TRIP12, ADD1, NLRP7, VPREB3, PRR5-ARHGAP8, FKBP4, RUVBL2, SCCPDH, ZC3H12C, FAM135A,
TFPI2, DDX21, BCL2L1, KIF3C, FAAH2, S100A8, SERPINB10, KIAA1671, PES1, URGCP, EIF2B5, CPSF3, MOB1A, PDZD2, LCOR, PFAS, COL24A1, NFYB, UPK3BL1, USP2, DSC3, ZFAND5, CISH, F12, DYNLT2,
SIAE, ARNT2, DMXL2, CAMK2N2, COQ8A, SLC27A3, NOP56, PRKAG2, STOML1, UBE2Q2P16, MPST, LIN52, ACADS, ADAMTS14, CEP295, SND1, DACT1, AGTPBP1, SH2D6, ISLR, HMG20A, RPL18, CNN2, IL12A, ZNF93,
AFMID, NUMB, UQCRB, DDAH2, NPHP4, SLC37A2, USP32, PDE5A, ZNF273, GNG7, PWWP2A, XIAP, PSMC2, RPF2, NUDT4B, DNAJB11, NIPA1, FRMD3, PLPP6, CALML6, MELK, NME4, BCR, ING3, PRXL2B,
SPAG9, RTL8B, UBE2J1, NFATC3, RBMX2, C10orf67, TRIM40, WDR43, AP3M2, RNF34, ERI3, CNTNAP5, NUTF2, NGRN, ZCCHC4, C1orf50, UHRF1, DSG2, POFUT1, BARX2, ZMYND19, ZNF865, TUBGCP2, CCDC89, DVL3,
UVSSA, ECHDC2, KLF5, CDC26, EDA2R, DBNL, SLC2A3, CIMAP1C, TMEM278, ACTB, GDAP2, CNN1, ANKRD49, DAP, MTMR2, CD68, GIMAP2, TNPO2, PPP6R3, SEC31A, HIPK4, SMURF1, CEP295NL, TRUB1, C4BPB,
SPRED3, DNAJB8, MAP1LC3C, ZNF84, FAM13A, GNL3L, UBL4A, TMEM126A, LMTK2, FAM178B, ADGRE3, GNB3, GGA3, RNASEH1, MOGAT2, TMSB10, ISG20L2, KANTR, COL6A2, TMEM158, YOD1, HSPA9, C20orf96, HDAC6, ANKLE2,
FDXR, SPICE1, SSR3, TRIM61, LRRC24, PRR34, GOLGA7, IL17RB, BOC, STEAP1B, GRIA4, NLRP12, DSTN, EEF1AKMT3, PLXNB2, CHRAC1, MAIP1, ZFYVE26, H1-3, YIPF6, ABHD8, NKAIN2, KDM2B, WIZ, P3H4,
KLHL32, RCN2, NUP153, NOS1AP, IL15RA, SLC9D1, CTRB2, HAO2, IRF7, ZNF121, SPATA12, GLRX, KDM2A, THSD7A, SGPP2, PHF21B, GMFG, WARS1, TMEM254, USP47, APC, SORT1, LTC4S, LYPD5, ACTR8,
MAL2, ZNF454, GIT2, ATP6V1G2, ATP5MK, EIF5A, KBTBD8, ANK1, C1QL2, MEIG1, ARHGAP8, SVIP, TNNT3, MYO1B, RPL38, STT3B, SMU1, DAD1, TMEM190, SLC22A11, ESCO1, TMEM184B, NCOA2, ACTMAP, BRMS1,
PTPRJ, ISCA1, RPL39L, PDE6D, OAT, DNAJC24, ADPGK, TBX2, SMIM10L2A, POC1B-GALNT4, BSX, PHLDB2, WDR81, DUSP4, SLC34A2, MECP2, PPIP5K2, ADAMTS15, SYP, SDE2, WDR87, C14orf39, POLD2, P2RX4, FIGNL1,
CCKBR, LCORL, OAZ3, KIAA1328, PUM2, MT1M, POFUT4, TSBP1, DHX30, ZFP2, TWF1, PLEKHO1, NKAIN1, CRY1, TMBIM4, GBA1, IQCE, CC2D1B, NDUFS5, CITED4, C11orf16, ZNF101, NOTCH4, SVOP, USP53,
FAM76A, SETD4, WASF2, BCL2L13, GNL1, HGD, SRGAP2B, MRPL30, VMA22, LYSMD4, NFATC2, GNG11, ARL5A, TMEM132E, RAP1GAP, MEF2A, HOXD8, OTUD5, GPC5, ZFAND4, WDHD1, SLC16A12, ASGR1, TMEM11, THBS3,
PKP4, PTPN18, PABIR1, RTRAF, NFIA, PLOD1, DAGLB, NIT1, LFNG, NUP37, MTIF2, WNT7A, CCL26, NIPAL4, DEPP1, PTPRN2, SPG11, RAD51C, ALPI, SLC6A12, PIK3CB, MEF2B, GID8, ADAM12, MPP7
